# 15558013-FigureS1b

Organism: Homo sapiens
Source: Enrichr library GeneSigDB
Set type: gene signatures transcribed from tables of published papers
Resource: https://pubmed.ncbi.nlm.nih.gov/22110038/

Genes (75):
- AC011385.1
- AC055839.2
- AC096947.1
- ADCY8 (adenylate cyclase 8)
- ARHGAP33 (Rho GTPase activating protein 33)
- ARHGEF7 (Rho guanine nucleotide exchange factor 7)
- ATP6V1C1 (ATPase H+ transporting V1 subunit C1)
- BASP1 (brain abundant membrane attached signal protein 1)
- BBC3 (BCL2 binding component 3)
- BCO1 (beta-carotene oxygenase 1)
- BCORL1 (BCL6 corepressor like 1)
- CA6 (carbonic anhydrase 6)
- CACNB4 (calcium voltage-gated channel auxiliary subunit beta 4)
- CDH6 (cadherin 6)
- CEACAM21 (CEA cell adhesion molecule 21)
- CEP164 (centrosomal protein 164)
- CIDEC (cell death inducing DFFA like effector c)
- CNNM2 (cyclin and CBS domain divalent metal cation transport mediator 2)
- CNPY4 (canopy FGF signaling regulator 4)
- COL2A1 (collagen type II alpha 1 chain)
- CORO2B (coronin 2B)
- DENND2A (DENN domain containing 2A)
- DRC11 (dynein regulatory complex subunit 11)
- EDA (ectodysplasin A)
- EPPIN (epididymal peptidase inhibitor)
- ERBB4 (erb-b2 receptor tyrosine kinase 4)
- FAT1 (FAT atypical cadherin 1)
- FGF1 (fibroblast growth factor 1)
- GABRB3 (gamma-aminobutyric acid type A receptor subunit beta3)
- GATA2 (GATA binding protein 2)
- GPATCH2L (G-patch domain containing 2 like)
- HGH1 (HGH1 cochaperone)
- HOXC8 (homeobox C8)
- IFNA17 (interferon alpha 17)
- INSL5 (insulin like 5)
- KCNJ5 (potassium inwardly rectifying channel subfamily J member 5)
- KLF12 (KLF transcription factor 12)
- KSR1 (kinase suppressor of ras 1)
- LIM2 (lens intrinsic membrane protein 2)
- MYO15A (myosin XVA)
- MYO1B (myosin IB)
- MYO7A (myosin VIIA)
- N4BP2L1 (NEDD4 binding protein 2 like 1)
- NNAT (neuronatin)
- NPHP4 (nephrocystin 4)
- NR4A1 (nuclear receptor subfamily 4 group A member 1)
- NXPH3 (neurexophilin 3)
- ONECUT1 (one cut homeobox 1)
- OPRK1 (opioid receptor kappa 1)
- PCDHB6 (protocadherin beta 6)
- PDE6A (phosphodiesterase 6A)
- PIK3R5 (phosphoinositide-3-kinase regulatory subunit 5)
- PKD1 (polycystin 1, transient receptor potential channel interacting)
- PLCB4 (phospholipase C beta 4)
- PMP2 (peripheral myelin protein 2)
- PRKN (parkin RBR E3 ubiquitin protein ligase)
- PSG2 (pregnancy specific beta-1-glycoprotein 2)
- PSG6 (pregnancy specific beta-1-glycoprotein 6)
- PTCH2 (patched 2)
- PVR (PVR cell adhesion molecule)
- RAI1 (retinoic acid induced 1)
- RAPGEF1 (Rap guanine nucleotide exchange factor 1)
- RPH3AL (rabphilin 3A like (without C2 domains))
- SBNO2 (strawberry notch homolog 2)
- SEZ6L (seizure related 6 homolog like)
- SHANK2 (SH3 and multiple ankyrin repeat domains 2)
- SLC22A2 (solute carrier family 22 member 2)
- SOX10 (SRY-box transcription factor 10)
- STARD13 (StAR related lipid transfer domain containing 13)
- TDRD1 (tudor domain containing 1)
- THSD1P1 (thrombospondin type 1 domain containing 1 pseudogene 1)
- TLL2 (tolloid like 2)
- TMEM143 (transmembrane protein 143)
- XIST (X inactive specific transcript)
- ZMYND8 (zinc finger MYND-type containing 8)

Study: PMID:15558013
